Disease: Acute on chronic pancreatitis
Species: Homo sapiens
Database: DisGeNET, all sources
UMLS: C0262417
Class: Disease or Syndrome

Score below 0.1, mostly text-mined (18):
PRSS1, SPINK1, ADH1C, ADH5, AQP1, ACE, DPP4, DPYSL3, ERBB2, IL6, IL18, KRT8, PRSS2, TMPRSS15, SOAT1, YAP1, IL22, IL22RA1
